Organism: Mus musculus
Source: Alliance of Genome Resources curated wild-type expression
Aspect: anatomical structure

Genes expressed here (4):
- Arid3a (AT-rich interaction domain 3A): (TS28, RNA in situ)
- Lama1 (laminin, alpha 1): (TS28, RNA in situ)
- Rpusd4 (RNA pseudouridylate synthase domain containing 4): (TS28, RNA in situ)
- Wt1 (WT1 transcription factor): (TS28, RNA in situ)

Structure: epithelial layer of rest of oviduct
Identifier: EMAPA:29907
Parent terms: part of rest of oviduct
